# PMC5716829 F1

Organism: Homo sapiens
Source: Enrichr library PFOCR Pathways 2023
Set type: genes read from a pathway figure of a published paper
Resource: https://pfocr.wikipathways.org/

Genes (18):
CSDE1, EPAS1, FH, FLNB, HRAS, MAML3, MAX, MTOR, MYC, NF1, RET, SDHA, SDHAF2, SDHB, SDHC, SDHD, TMEM127, VHL

Study: PMC5716829
